Organism: Xenopus tropicalis
Source: Alliance of Genome Resources disease annotations
Evidence codes: IEA electronic annotation

Associated genes (2):
- fas (Fas cell surface death receptor): marker via orthology, IEA based on FAS (Hsa)
- lamp2 (lysosomal-associated membrane protein 2): implicated via orthology, IEA based on Lamp2 (Rno)

Further genes annotated to more specific terms (24):
ccl5 ifng il10 il4r irf1 lck LOC100485197 LOC100485356 LOC100485405 LOC100490280 LOC100492329 LOC100494743 LOC100494747 LOC100494903 LOC100497756 LOC100498223 LOC100498375 LOC105948365 muc1 muc2 muc4.2 pla2g2d tlr9 tnc

Disease: chronic conjunctivitis
Long term inflammation of the conjunctiva, caused by a variety of agents.
Identifier: DOID:2475
Parent terms: is a conjunctivitis
Child terms with annotated genes: allergic conjunctivitis (24)
